Organism: Escherichia coli K-12
Source: Gene Ontology annotations
Aspect: biological process
Evidence codes: IDA direct assay

Genes annotated directly (1):
- sixA (phosphohistidine phosphatase SixA): involved in, IDA PMID:9489669

GO term: peptidyl-histidine dephosphorylation
The removal of phosphoric residues from peptidyl-O-phospho-L-histidine to form peptidyl-histidine.
Identifier: GO:0035971
Parent terms: is a protein dephosphorylation
